Organism: Mus musculus (genes given as human orthologs)
Source: Harmonizome dataset MPO Gene-Phenotype Associations
Set type: phenotype
Association: gene-phenotype associations from phenotyping studies of knockout mice
Measurement: association by various assays depending on phenotype

Genes (21):
IGF2R, ZFPM2, CNTRL, ADAM19, ADAM17, SMAD6, LEFTY2, HEY2, RXRA, HBEGF, TGFB2, MEGF8, IDUA, COL18A1, NTRK3, NFATC1, PAX3, CC2D2A, LEFTY1, MMP21, PDLIM7

Gene list: abnormal tricuspid valve morphology
any structural anomaly of the valve located between the right atrium and the right ventricle of the heart, and contains three cusps, the anterior cusp (infundibular cusp), the posterior cusp (marginal cusp), and the septal cusp (medial cusp), attached to the outer fibrous ring (anulus) (Mammalian Phenotype Ontology, MP_0002624)
Link: http://www.informatics.jax.org/searches/Phat.cgi?id=MP:0002624
